# response to oxidative stress

Organism: Macaca mulatta
Source: Gene Ontology annotations
Aspect: biological process
Evidence codes: IBA biological aspect of ancestor; IEA electronic annotation

Any process that results in a change in state or activity of a cell or an organism (in terms of movement, secretion, enzyme production, gene expression, etc.) as a result of oxidative stress, a state often resulting from exposure to high levels of reactive oxygen species, e.g. superoxide anions, hydrogen peroxide (H2O2), and hydroxyl radicals.

Genes annotated directly (5):
- HMOX1 (heme oxygenase 1): involved in, IBA; IEA
- PARK7 (Parkinsonism associated deglycase): involved in, IEA; IBA
- HMOX2 (heme oxygenase 2): involved in, IEA; IBA
- TXNIP (thioredoxin interacting protein): involved in, IBA; IEA
- PRDX3 (peroxiredoxin 3): involved in, IBA; IEA

Genes annotated directly: involved in, IEA (77):
- GPX3 (glutathione peroxidase 3)
- FOXO4 (forkhead box O4)
- PSMB7 (proteasome 20S subunit beta 7)
- RIPK1 (receptor interacting serine/threonine kinase 1)
- GPX6 (glutathione peroxidase 6)
- ERCC1 (ERCC excision repair 1, endonuclease non-catalytic subunit)
- DUOX1 (dual oxidase 1)
- CYGB (cytoglobin)
- TPO (thyroid peroxidase)
- GPX4 (glutathione peroxidase 4)
- MSRB2 (methionine sulfoxide reductase B2)
- PSMB4 (proteasome 20S subunit beta 4)
- SRXN1 (sulfiredoxin 1)
- PRDX5 (peroxiredoxin 5)
- GPX5 (glutathione peroxidase 5)
- CAT (catalase)
- GCLM (glutamate-cysteine ligase modifier subunit)
- PXDN (peroxidasin)
- PSMB2 (proteasome 20S subunit beta 2)
- USP25 (ubiquitin specific peptidase 25)
- ERCC8 (ERCC excision repair 8, CSA ubiquitin ligase complex subunit)
- ERCC3 (ERCC excision repair 3, TFIIH core complex helicase subunit)
- ERCC6 (ERCC excision repair 6, chromatin remodeling factor)
- GPX7 (glutathione peroxidase 7)
- LOC699631 (proteasome subunit alpha type-6)
- C19H19orf12 (chromosome 19 C19orf12 homolog)
- FBN1 (fibrillin 1)
- ATE1 (arginyltransferase 1)
- PSMA7 (proteasome 20S subunit alpha 7)
- PSMB5 (proteasome 20S subunit beta 5)
- MAPK8 (mitogen-activated protein kinase 8)
- RBPMS (RNA binding protein, mRNA processing factor)
- NQO1 (NAD(P)H quinone dehydrogenase 1)
- PSMA4 (proteasome 20S subunit alpha 4)
- PSIP1 (PC4 and SFRS1 interacting protein 1)
- CHEK2 (checkpoint kinase 2)
- PSMA2 (proteasome 20S subunit alpha 2)
- EPX (eosinophil peroxidase)
- UBR4 (ubiquitin protein ligase E3 component n-recognin 4)
- OGG1 (8-oxoguanine DNA glycosylase)
- LPO (lactoperoxidase)
- PTGS2 (prostaglandin-endoperoxide synthase 2)
- THG1L (tRNA-histidine guanylyltransferase 1 like)
- PNKP (polynucleotide kinase 3'-phosphatase)
- DUOX2 (dual oxidase 2)
- PSMB6 (proteasome 20S subunit beta 6)
- KCMF1 (potassium channel modulatory factor 1)
- TRIM32 (tripartite motif containing 32)
- DGKK (diacylglycerol kinase kappa)
- ETFDH (electron transfer flavoprotein dehydrogenase)
- NFE2L2 (NFE2 like bZIP transcription factor 2)
- TP53 (tumor protein p53)
- GPX8 (glutathione peroxidase 8 (putative))
- PRDX6 (peroxiredoxin 6)
- PTGS1 (prostaglandin-endoperoxide synthase 1)
- PSMA6 (proteasome 20S subunit alpha 6)
- PSMA1 (proteasome 20S subunit alpha 1)
- PSMA8 (proteasome 20S subunit alpha 8)
- LRRK2 (leucine rich repeat kinase 2)
- PSMA3 (proteasome 20S subunit alpha 3)
- PSMA5 (proteasome 20S subunit alpha 5)
- SELENOK (selenoprotein K)
- NAPRT (nicotinate phosphoribosyltransferase)
- PXDNL (peroxidasin like)
- PSMB1 (proteasome 20S subunit beta 1)
- ERCC2 (ERCC excision repair 2, TFIIH core complex helicase subunit)
- GCLC (glutamate-cysteine ligase catalytic subunit)
- PSMB3 (proteasome 20S subunit beta 3)
- GPX2 (glutathione peroxidase 2)
- GPX1 (glutathione peroxidase 1)
- BLOC1S6 (biogenesis of lysosomal organelles complex 1 subunit 6)
- PINK1 (PTEN induced kinase 1)
- OXSR1 (oxidative stress responsive kinase 1)
- MPO (myeloperoxidase)
- MSRB3 (methionine sulfoxide reductase B3)
- MT3 (metallothionein 3)
- SIRT1 (sirtuin 1)

Genes annotated directly: involved in, IBA (8):
A0A5F8AKU6, MEAK7, NCOA7, OXR1, PRDX1, PRDX2, PRDX4, TLDC2

Further genes annotated to more specific terms (121):
- UCP1 (uncoupling protein 1)
- PJVK (pejvakin)
- RNF112 (ring finger protein 112)
- GPR37L1 (G protein-coupled receptor 37 like 1)
- LONP1 (lon peptidase 1, mitochondrial)
- STK25 (serine/threonine kinase 25)
- HYAL2 (hyaluronidase 2)
- DHRS2 (dehydrogenase/reductase 2)
- PYCR1 (pyrroline-5-carboxylate reductase 1)
- STX2 (syntaxin 2)
- PRKCD (protein kinase C delta)
- SESN2 (sestrin 2)
- EDN1 (endothelin 1)
- HIF1A (hypoxia inducible factor 1 subunit alpha)
- MB (myoglobin)
- VRK2 (VRK serine/threonine kinase 2)
- VKORC1L1 (vitamin K epoxide reductase complex subunit 1 like 1)
- LOC697008 (pyrroline-5-carboxylate reductase 2 pseudogene)
- PYCR2 (pyrroline-5-carboxylate reductase 2)
- RBX1 (ring-box 1)
- PDK2 (pyruvate dehydrogenase kinase 2)
- RLIG1 (RNA 5'-phosphate and 3'-OH ligase 1)
- TMEM161A (transmembrane protein 161A)
- BRF2 (BRF2 RNA polymerase III transcription initiation factor subunit)
- PEX5 (peroxisomal biogenesis factor 5)
- PRKAA1 (protein kinase AMP-activated catalytic subunit alpha 1)
- SNCA (synuclein alpha)
- RPS3 (ribosomal protein S3)
- RAD52 (RAD52 homolog, DNA repair protein)
- ADPRS (ADP-ribosylserine hydrolase)
- CD36 (CD36 molecule)
- GSR (glutathione-disulfide reductase)
- HDAC6 (histone deacetylase 6)
- PPIA (peptidylprolyl isomerase A)
- NET1 (neuroepithelial cell transforming 1)
- XRCC1 (X-ray repair cross complementing 1)
- FOXP3 (forkhead box P3)
- TNFAIP3 (TNF alpha induced protein 3)
- SLC25A24 (solute carrier family 25 member 24)
- AIF1 (allograft inflammatory factor 1)
- PLA2R1 (phospholipase A2 receptor 1)
- PNPT1 (polyribonucleotide nucleotidyltransferase 1)
- G6PD (glucose-6-phosphate dehydrogenase)
- PYROXD1 (pyridine nucleotide-disulphide oxidoreductase domain 1)
- PPEF2 (protein phosphatase with EF-hand domain 2)
- ATP13A2 (ATPase cation transporting 13A2)
- EIF2S1 (eukaryotic translation initiation factor 2 subunit alpha)
- PLEKHA1 (pleckstrin homology domain containing A1)
- F6ZGT2
- KEAP1 (kelch like ECH associated protein 1)
- MMP3 (matrix metallopeptidase 3)
- ABL2 (ABL proto-oncogene 2, non-receptor tyrosine kinase)
- ZC3H12A (zinc finger CCCH-type containing 12A)
- FABP1 (fatty acid binding protein 1)
- SRC (SRC proto-oncogene, non-receptor tyrosine kinase)
- SETX (senataxin)
- PRKAA2 (protein kinase AMP-activated catalytic subunit alpha 2)
- SIRT2 (sirtuin 2)
- PDCD10 (programmed cell death 10)
- ERCC6L2 (ERCC excision repair 6 like 2)
- SLC4A11 (solute carrier family 4 member 11)
- ATM (ATM serine/threonine kinase)
- MAPK7 (mitogen-activated protein kinase 7)
- PPARGC1A (PPARG coactivator 1 alpha)
- MAP3K5 (mitogen-activated protein kinase kinase kinase 5)
- ABL1 (ABL proto-oncogene 1, non-receptor tyrosine kinase)
- PEX14 (peroxisomal biogenesis factor 14)
- FOS (Fos proto-oncogene, AP-1 transcription factor subunit)
- FER (FER tyrosine kinase)
- CRYGD (crystallin, gamma D)
- PRR5L (proline rich 5 like)
- HTRA2 (HtrA serine peptidase 2)
- SOD2 (superoxide dismutase 2)
- NOS3 (nitric oxide synthase 3)
- TET1 (tet methylcytosine dioxygenase 1)
- CUL1 (cullin 1)
- SOD3 (superoxide dismutase 3)
- RELA (RELA proto-oncogene, NF-kB subunit)
- ETV5 (ETS variant transcription factor 5)
- MAP2K4 (mitogen-activated protein kinase kinase 4)
- PLK3 (polo like kinase 3)
- PRKD1 (protein kinase D1)
- ATF4 (activating transcription factor 4)
- TXNRD2 (thioredoxin reductase 2)
- PEX2 (peroxisomal biogenesis factor 2)
- MGST1 (microsomal glutathione S-transferase 1)
- FBXO31 (F-box protein 31)
- FANCC (FA complementation group C)
- STK26 (serine/threonine kinase 26)
- TRPM2 (transient receptor potential cation channel subfamily M member 2)
- ERMP1 (endoplasmic reticulum metallopeptidase 1)
- SOD1 (superoxide dismutase 1)
- PEX10 (peroxisomal biogenesis factor 10)
- HYAL1 (hyaluronidase 1)
- ARNT (aryl hydrocarbon receptor nuclear translocator)
- WNT16 (Wnt family member 16)
- CCS (copper chaperone for superoxide dismutase)
- IL6 (interleukin 6)
- CYP1B1 (cytochrome P450 family 1 subfamily B member 1)
- PTPRK (protein tyrosine phosphatase receptor type K)
- PTPRN (protein tyrosine phosphatase receptor type N)
- GPR37 (G protein-coupled receptor 37)
- EDNRA (endothelin receptor type A)
- PPIF (peptidylprolyl isomerase F)
- PEX13 (peroxisomal biogenesis factor 13)
- ECT2 (epithelial cell transforming 2)
- MAPK13 (mitogen-activated protein kinase 13)
- ATF2 (activating transcription factor 2)
- CUL3 (cullin 3)
- APOA4 (apolipoprotein A4)
- MAPK9 (mitogen-activated protein kinase 9)
- STK24 (serine/threonine kinase 24)
- ANKZF1 (ankyrin repeat and zinc finger peptidyl tRNA hydrolase 1)
- PEX12 (peroxisomal biogenesis factor 12)
- FOXO3 (forkhead box O3)
- FXN (frataxin)
- APOD (apolipoprotein D)
- TRPA1 (transient receptor potential cation channel subfamily A member 1)
- TXNRD3 (thioredoxin reductase 3)
- ADAM9 (ADAM metallopeptidase domain 9)
- DAPK1 (death associated protein kinase 1)

Identifier: GO:0006979
Parent terms: is a response to stress
Child terms with annotated genes: response to reactive oxygen species (83); response to hydroperoxide (8); cellular response to oxidative stress (137); detection of oxidative stress (1)
